Organism: Homo sapiens
Source: Harmonizome dataset DisGeNET Gene-Disease Associations
Set type: disease
Association: gene-disease associations curated from genetic association studies
Measurement: genetic association by data aggregation from genome-wide association and other genetic association studies

Genes (19):
- BUB1 (BUB1 mitotic checkpoint serine/threonine kinase)
- BUB1B (BUB1 mitotic checkpoint serine/threonine kinase B)
- BUB3 (BUB3 mitotic checkpoint protein)
- CAV3 (caveolin 3)
- CEP57 (centrosomal protein 57)
- FGFR1 (fibroblast growth factor receptor 1)
- IFIH1 (interferon induced with helicase C domain 1)
- KMT2A (lysine methyltransferase 2A)
- MED13 (mediator complex subunit 13)
- MYH6 (myosin heavy chain 6)
- MYH7 (myosin heavy chain 7)
- MYLK2 (myosin light chain kinase 2)
- POMC (proopiomelanocortin)
- PTPN11 (protein tyrosine phosphatase non-receptor type 11)
- TAB2 (TGF-beta activated kinase 1 (MAP3K7) binding protein 2)
- TRIP13 (thyroid hormone receptor interactor 13)
- TXN (thioredoxin)
- WDPCP (WD repeat containing planar cell polarity effector)
- ZEB2 (zinc finger E-box binding homeobox 2)

Gene list: Subaortic Stenosis
Link: https://www.disgenet.org/browser/0/1/0/C0340375
